autophagosome organization
Dictyostelium discoideum, Gene Ontology annotations

A process that is carried out at the cellular level which results in the assembly, arrangement of constituent parts, or disassembly of an autophagosome.

Identifier: GO:1905037
Synonyms: autophagic vacuole organization
Parent terms: is a vacuole organization; part of macroautophagy
Child terms with annotated genes: autophagosome assembly (34)
Aspect: biological process
Evidence codes: IBA biological aspect of ancestor; IMP mutant phenotype

Genes annotated directly (4):
- atg1 (ULK family protein kinase): acts upstream of or within, IMP PMID:28414774
- atg8 (autophagy protein 8): acts upstream of or within, IMP PMID:28414774
- DDB_G0271880 (UPF0183 family protein): acts upstream of or within, IMP PMID:32116088
- DDB_G0272949 (hypothetical protein): acts upstream of or within, IMP PMID:32116088 | involved in, IBA

Further genes annotated to more specific terms (32):
- tmem93 (DUF786 family protein)
- atg5 (autophagy protein 5)
- DDB_G0283753 (hypothetical protein)
- wdr45l (WD repeat domain phosphoinositide-interacting protein 3)
- atg6B (autophagy protein Apg6 family protein)
- DDB_G0290491 (MAP1-LC3 domain-containing protein)
- DDB_G0288287 (DUF1649 family protein)
- DDB_G0275543 (hypothetical protein)
- pikE (phosphatidylinositol 3-kinase)
- glcS (glycogen synthase)
- atg18 (WD repeat domain phosphoinositide-interacting family protein)
- DDB_G0278627 (hypothetical protein)
- atg6A (autophagy protein 6)
- atg9 (autophagy protein 9)
- DDB_G0277419 (hypothetical protein)
- tipD (autophagy protein 16)
- atg4-1 (autophagy protein 4)
- vmp1 (TMEM49 family protein)
- DDB_G0285767 (hypothetical protein)
- ugpB (UDP-glucose pyrophosphorylase 2)
- DDB_G0292076 (hypothetical protein)
- DDB_G0269162 (hypothetical protein)
- DDB_G0271538 (LISK family protein kinase)
- atg3 (autophagy protein 3)
- atg12 (autophagy protein 12)
- atg4-2 (autophagy protein 4)
- DDB_G0282057 (hypothetical protein)
- atg17 (autophagy-related protein 17)
- atg7 (E1-like enzyme family protein)
- atg10 (autophagy protein 10)
- tipC (hypothetical protein)
- DDB_G0280813 (FYVE-type zinc finger-containing protein)
